Set: GOBP_MICROGLIA_DIFFERENTIATION
Species: Homo sapiens
Database: MSigDB 2026.2.Hs, GO biological process
Description: microglia differentiation
Exact source: GO:0014004

Members (7):
- NRROS (negative regulator of reactive oxygen species)
- VPS54 (VPS54 subunit of GARP complex)
- TLR2 (toll like receptor 2)
- NR3C1 (nuclear receptor subfamily 3 group C member 1)
- QKI (QKI, KH domain containing RNA binding)
- APP (amyloid beta precursor protein)
- TGFB1 (transforming growth factor beta 1)
